Set: Hemimegalencephaly
Species: Homo sapiens
Database: Enrichr library Rare Diseases GeneRIF Gene Lists
Set type: genes associated with a disease
Resource: https://www.ncbi.nlm.nih.gov/gene/about-generif

Genes (10):
MKI67, GATA3, AKT3, AKT1, PIK3CA, GFAP, DEPDC5, AKT2, ARX, MTOR
